GO term: intracellularly phosphatidylinositol-3,5-bisphosphate-gated monatomic cation channel activity
Species: Bos taurus
Database: Gene Ontology annotations
Description: Enables the transmembrane transfer of cations by a channel that opens when phosphatidylinositol-3,5-bisphosphate has been bound by the channel complex or one of its constituent parts.
Identifier: GO:0097682
Synonyms: intracellular phosphatidylinositol-3,5-bisphosphate-sensitive monatomic cation channel activity
Parent terms: is a intracellularly ligand-gated monoatomic ion channel activity; is a ligand-gated monoatomic cation channel activity
Aspect: molecular function
Evidence codes: IEA electronic annotation

Genes annotated directly (3):
- MCOLN1 (mucolipin TRP cation channel 1): enables, IEA
- TPCN1 (two pore segment channel 1): enables, IEA
- TPCN2 (two pore segment channel 2): enables, IEA
